Relations of Homo sapiens NOTCH3 in curated interaction databases, through Pathway Commons

NOTCH3 interacts with ABCG8 (IntAct/BioGRID) [PMID 28514442, 33961781]; ABL1 (IntAct) [PMID 17474147]; ADAM32 (IntAct/BioGRID) [PMID 28514442, 33961781]; ADAM33 (IntAct/BioGRID) [PMID 28514442, 33961781]; ANKRD28 (IntAct/BioGRID) [PMID 23414517]; ANKRD44 (IntAct/BioGRID) [PMID 26186194, 28514442, 33961781]; APOA1 (IntAct) [PMID 33845483]; BAG2 (BioGRID) [PMID 25356737]; BTF3L4 (BioGRID) [PMID 25356737]; BTNL3 (BioGRID) [PMID 33961781]; C1QL1 (BioGRID) [PMID 25356737]; C8orf76 (BioGRID) [PMID 25356737]; CASR (BioGRID) [PMID 17573339]; CBFA2T2 (BioGRID) [PMID 25356737]; CBL (BioGRID) [PMID 19966856]; CCDC6 (BioGRID) [PMID 25356737]; CDH1 (BioGRID) [PMID 25468996]; CHUK (HPRD) [PMID 17289033]; CNTD1 (BioGRID) [PMID 25356737]; CPNE6 (BioGRID) [PMID 25356737]; CRIP2 (BioGRID) [PMID 25356737]; CSNK2B (IntAct/BioGRID) [PMID 21900206]; CTXN1 (BioGRID) [PMID 33961781]; CUL3 (BioGRID) [PMID 35563538]; DEFA1 (IntAct/BioGRID) [PMID 28514442, 33961781].
NOTCH3 interacts with DEFA1B (IntAct/BioGRID) [PMID 28514442, 33961781]; DLK2 (IntAct/BioGRID) [PMID 28514442, 33961781]; DLL1 (BioGRID/HPRD) [PMID 11006133, 12482954, 17143535]; DNAJC10 (IntAct/BioGRID) [PMID 28514442, 33961781]; DTX2 (BioGRID) [PMID 35198878]; E2F3 (IntAct) [PMID 22157815]; EGFL7 (BioGRID) [PMID 19503073]; EGLN3 (IntAct/BioGRID) [PMID 26972000]; ELF3 (IntAct) [PMID 26977885]; ESR2 (BioGRID) [PMID 29509190]; FBLN1 (BioGRID) [PMID 21988832]; FBXO2 (BioGRID) [PMID 33961781]; GGT6 (BioGRID) [PMID 25356737]; GRIN1 (BioGRID) [PMID 33961781]; GSK3B (BioGRID) [PMID 21502811]; HIF1AN (IntAct/BioGRID) [PMID 26972000, 28514442, 33961781]; HNRNPL (BioGRID) [PMID 28611215]; HOXA1 (IntAct/BioGRID) [PMID 21653829]; IFNGR1 (IntAct/BioGRID) [PMID 28514442, 33961781]; IGFL3 (BioGRID) [PMID 33961781]; IGSF5 (BioGRID) [PMID 33961781]; IL7 (BioGRID) [PMID 33961781]; JAG1 (IntAct/BioGRID/HPRD) [PMID 11006133, 14714274, 18632624, 22487239]; JAG2 (BioGRID/HPRD) [PMID 10383933, 11006133, 17081781]; KAT2B (HPRD) [PMID 11404076].
NOTCH3 interacts with KCNE3 (BioGRID) [PMID 33961781]; KCNK18 (BioGRID) [PMID 33961781]; LGALS1 (BioGRID) [PMID 33961781]; LINC00839 (BioGRID) [PMID 30631154]; LRP1 (IntAct) [PMID 20472562]; LRRIQ1 (IntAct/BioGRID) [PMID 28514442, 33961781]; LTBP1 (BioGRID) [PMID 25190493]; MAML1 (BioGRID/HPRD) [PMID 11101851]; MAML2 (HPRD) [PMID 12370315, 19995916, 20361945]; MANSC1 (IntAct/BioGRID) [PMID 28514442, 33961781]; MARCHF1 (BioGRID) [PMID 33961781]; MBD1 (IntAct/BioGRID) [PMID 21653829]; MFAP5 (BioGRID) [PMID 33961781]; MKRN2 (BioGRID) [PMID 32460013]; MPPED2 (BioGRID) [PMID 25356737]; MTDH (BioGRID) [PMID 22199357]; MYC (BioGRID) [PMID 25356737]; NCK1 (IntAct) [PMID 17474147]; NEDD9 (BioGRID) [PMID 25356737]; NEU2 (IntAct/BioGRID) [PMID 26186194, 28514442, 33961781]; NOTCH1 (IntAct/BioGRID) [PMID 23022380]; NOTCH2 (BioGRID) [PMID 33961781]; NTN5 (BioGRID) [PMID 33961781]; NTRK1 (BioGRID) [PMID 25921289]; NUFIP2 (IntAct/BioGRID) [PMID 21653829].
NOTCH3 interacts with PCM1 (BioGRID) [PMID 25356737]; PPIA (BioGRID) [PMID 25356737]; PPP1R12B (BioGRID) [PMID 33961781]; PRG2 (BioGRID) [PMID 33961781]; PRR20A (BioGRID) [PMID 32296183]; PRR20B (BioGRID) [PMID 32296183]; PRR20C (BioGRID) [PMID 32296183]; PRR20D (IntAct/BioGRID) [PMID 32296183]; PRR20E (BioGRID) [PMID 32296183]; PSEN1 (HPRD) [PMID 11090127, 11518718, 20361945]; PSEN2 (HPRD) [PMID 11090127, 11518718, 20361945]; PSMA1 (BioGRID) [PMID 17292860]; PTCRA (BioGRID) [PMID 19966856]; RABGGTB (IntAct/BioGRID) [PMID 26186194, 28514442, 33961781]; RBPJ (IntAct/BioGRID/HPRD) [PMID 10433920, 11404076, 11518718, 25356737, 25609649, 26186194 and 2 more]; RET (BioGRID) [PMID 25356737]; RMI2 (BioGRID) [PMID 25356737]; RNF149 (BioGRID) [PMID 33961781]; RXFP1 (BioGRID) [PMID 33961781]; SCAMP2 (HPRD) [PMID 12370315]; SCGB3A1 (BioGRID) [PMID 25356737]; SHANK3 (IntAct/BioGRID) [PMID 21653829]; SLC20A1 (IntAct/BioGRID) [PMID 28514442, 33961781]; SLC39A1 (BioGRID) [PMID 25356737]; SNW1 (BioGRID/HPRD) [PMID 10713164, 11404076].
NOTCH3 interacts with SNX19 (BioGRID) [PMID 25356737]; SORBS3 (BioGRID) [PMID 25356737]; SPTLC2 (BioGRID) [PMID 25356737]; ST14 (BioGRID) [PMID 33961781]; STRAP (BioGRID) [PMID 21502811]; TGOLN2 (BioGRID) [PMID 35696571]; TMEM108 (BioGRID) [PMID 25356737]; TNNT2 (BioGRID) [PMID 25356737]; TPT1 (BioGRID) [PMID 25356737]; TSPAN3 (IntAct/BioGRID) [PMID 26186194, 28514442, 33961781]; VIRMA (BioGRID) [PMID 29507755]; WDR25 (BioGRID) [PMID 25356737]; WWP2 (BioGRID) [PMID 25356737]; XKR8 (BioGRID) [PMID 25356737]; ZFP41 (IntAct/BioGRID) [PMID 26186194, 28514442, 33961781]; ZNF224 (IntAct/BioGRID) [PMID 28514442, 33961781]; ZNF408 (IntAct/BioGRID) [PMID 28514442, 33961781]; ZNF707 (BioGRID) [PMID 33961781]; ZNF74 (BioGRID) [PMID 33961781].